microRNA set: GO0015872 dopamine transport
Species: Mus musculus
Database: miEAA, miRWalk GO mature

microRNAs (3):
mmu-miR-19b-3p, mmu-miR-24-3p, mmu-miR-301b-3p
